Disease: maturity-onset diabetes of the young type 11
Species: Caenorhabditis elegans
Database: Alliance of Genome Resources disease annotations
Description: A maturity-onset diabetes of the young that has material basis in heterozygous mutation in the BLK gene on chromosome 8p23-p22.
Identifier: DOID:0111109
Synonyms: BLK-related condition; MODY11
Parent terms: is a maturity-onset diabetes of the young
Evidence codes: IEA electronic annotation

Associated genes (2):
- src-1 (Tyrosine protein-kinase src-1): implicated via orthology, IEA based on BLK (Hsa)
- src-2 (Tyrosine protein-kinase src-2): implicated via orthology, IEA based on BLK (Hsa)
